Retinopathy of prematurity
Homo sapiens, Enrichr library Rare Diseases GeneRIF ARCHS4 Predictions

Set type: genes associated with a disease
Resource: https://www.ncbi.nlm.nih.gov/gene/about-generif

Genes (200):
A2M ABCD1 ACO1 ACSL1 ACSM5 ACTN1 ACVRL1 ADGRA2 ADH1B ALDH4A1 ANO6 ANXA11 ANXA5 APLP2 ARAP1 ARHGAP31 ARHGEF11 ARHGEF2 ATRN B4GALT5 BCL3 BOK C1R C1RL C1S
C2 C3 C4A CAPNS1 CD151 CD81 CD93 CDC42BPB CEBPB CEBPD CFB CHMP4B CHPF2 COL18A1 COL4A2 CTDSP1 CTSA CTSZ CYB5R3 DNASE1L1 DRAM1 ECE1 EFEMP2 EHBP1L1 EHD1
EHD2 EHD4 ENG EPAS1 EPHX1 ERGIC1 FCGRT FLII FNDC3B FOSL2 FURIN G0S2 GAA GASK1B GNAI2 GNS GRINA GRN GSN H6PD HDLBP HELZ2 HSPG2 ICAM1 IER3
IGF2R IGFBP4 IL13RA1 INF2 IRAK2 ISY1-RAB43 ITGB5 JCAD KHNYN LAMA4 LAMB2 LAMC1 LAMP1 LASP1 LMNA LRP1 LRP10 LRRC32 LTBP2 MAN2B1 MAPKAPK2 MCAM METRNL MGAT1 MGAT4B
MGLL MMP14 MMP19 MOB3C MOGS MVP MXRA8 MYH9 MYO1C MYO9B NAGLU NDST1 NECTIN2 NFE2L1 NFKB2 NIBAN2 NID1 NINJ1 NUCB1 OAF OGFR P4HB PALM2AKAP2 PDGFB PDGFRB
PECAM1 PFKFB3 PICALM PIM3 PLAUR PLEKHM2 PLEKHO2 PLOD1 PLXNB2 PLXND1 PNPLA2 PNPLA6 PPARD PPP1R12C PSAP PTGS2 PVR PXDC1 RAB35 RAB5C RIPK1 RNF19B RRAS RRBP1 RXRA
SBNO2 SDF4 SEC61A1 SELENOP SERPING1 SIGLEC1 SIRPA SLC12A4 SLC15A3 SLC38A10 SLC39A7 SNX33 SNX9 SOCS3 SORBS3 SPHK1 SPSB1 SQOR SQSTM1 SRC STOM TAOK2 TBC1D2B TFE3 TGFBR2
TGOLN2 TICAM1 TIMP2 TJP2 TLN1 TMBIM1 TMEM127 TMEM63B TNFAIP2 TNFRSF1A TNIP1 TNS1 TNS2 TNS3 TOM1 TPCN1 TRIM25 TRIM8 TRIP10 TSPAN4 WDR1 ZC3H12A ZDHHC5 ZSWIM8 ZYX
